# choroid disease

Organism: Mus musculus
Source: Alliance of Genome Resources disease annotations
Evidence codes: IEA electronic annotation

An uveal disease that is located in the choroid.

Associated genes (48):
- Adipoq (adiponectin, C1Q and collagen domain containing): marker via orthology, IEA based on Adipoq (Rno)
- Aoc3 (amine oxidase, copper containing 3): implicated via orthology, IEA based on Aoc3 (Rno)
- C2 (complement C2): implicated via orthology, IEA based on C2 (Hsa)
- Ccr3 (C-C motif chemokine receptor 3): marker via orthology, IEA based on CCR3 (Hsa)
- Cfb (complement factor B): implicated via orthology, IEA based on CFB (Hsa)
- Cfh (complement component factor h): implicated via orthology, IEA based on CFH (Hsa)
- Cfhr4 (complement factor H-related 4): implicated via orthology, IEA based on CFH (Hsa)
- Crp (C-reactive protein, pentraxin-related): marker via orthology, IEA based on CRP (Hsa)
- Dll4 (delta like canonical Notch ligand 4): marker via orthology, IEA based on Dll4 (Rno)
- Eln (elastin): implicated via orthology, IEA based on ELN (Hsa)
- Fgf2 (fibroblast growth factor 2): marker via orthology, IEA based on Fgf2 (Rno)
- Flt1 (FMS-like tyrosine kinase 1): implicated via orthology, IEA based on FLT1 (Hsa), Flt1 (Rno)
- Gli1 (GLI-Kruppel family member GLI1): marker via orthology, IEA based on Gli1 (Rno)
- H2-D1 (histocompatibility 2, D region locus 1): implicated via orthology, IEA based on HLA-B (Hsa)
- H2-K1 (histocompatibility 2, K1, K region): implicated via orthology, IEA based on HLA-B (Hsa)
- H2-L (histocompatibility 2, D region locus L): implicated via orthology, IEA based on HLA-B (Hsa)
- H2-M10.1 (histocompatibility 2, M region locus 10.1): implicated via orthology, IEA based on HLA-B (Hsa)
- H2-M10.2 (histocompatibility 2, M region locus 10.2): implicated via orthology, IEA based on HLA-B (Hsa)
- H2-M10.4 (histocompatibility 2, M region locus 10.4): implicated via orthology, IEA based on HLA-B (Hsa)
- H2-M2 (histocompatibility 2, M region locus 2): implicated via orthology, IEA based on HLA-B (Hsa)
- H2-M3 (histocompatibility 2, M region locus 3): implicated via orthology, IEA based on HLA-B (Hsa)
- H2-Q1 (histocompatibility 2, Q region locus 1): implicated via orthology, IEA based on HLA-B (Hsa)
- H2-Q10 (histocompatibility 2, Q region locus 10): implicated via orthology, IEA based on HLA-B (Hsa)
- H2-Q2 (histocompatibility 2, Q region locus 2): implicated via orthology, IEA based on HLA-B (Hsa)
- H2-Q4 (histocompatibility 2, Q region locus 4): implicated via orthology, IEA based on HLA-B (Hsa)
- H2-Q6 (histocompatibility 2, Q region locus 6): implicated via orthology, IEA based on HLA-B (Hsa)
- H2-Q7 (histocompatibility 2, Q region locus 7): implicated via orthology, IEA based on HLA-B (Hsa)
- H2-Q8 (histocompatibility 2, Q region locus 8): implicated via orthology, IEA based on HLA-B (Hsa)
- H2-T23 (histocompatibility 2, T region locus 23): implicated via orthology, IEA based on HLA-B (Hsa)
- Hgf (hepatocyte growth factor): marker via orthology, IEA based on Hgf (Rno)
- Hif1a (hypoxia inducible factor 1, alpha subunit): marker via orthology, IEA based on Hif1a (Rno)
- Htra1 (HtrA serine peptidase 1): implicated via orthology, IEA based on HTRA1 (Hsa)
- Icam1 (intercellular adhesion molecule 1): marker via orthology, IEA based on Icam1 (Rno)
- Il10 (interleukin 10): implicated via orthology, IEA based on IL10 (Hsa)
- Il2 (interleukin 2): marker via orthology, IEA based on IL2 (Hsa)
- Itgav (integrin alpha V): implicated via orthology, IEA based on Itgav (Rno)
- Kdr (kinase insert domain protein receptor): implicated via orthology, IEA based on KDR (Hsa), Kdr (Rno)
- Lep (leptin): marker via orthology, IEA based on Lep (Rno)
- Mmp13 (matrix metallopeptidase 13): marker via orthology, IEA based on MMP13 (Hsa)
- Mmp2 (matrix metallopeptidase 2): implicated via orthology, IEA based on Mmp2 (Rno) | marker via orthology, IEA based on MMP2 (Hsa)
- Mmp9 (matrix metallopeptidase 9): marker via orthology, IEA based on MMP9 (Hsa) | implicated via orthology, IEA based on Mmp9 (Rno)
- Ptch1 (patched 1): marker via orthology, IEA based on Ptch1 (Rno)
- Sco2 (SCO2 cytochrome c oxidase assembly protein): marker via orthology, IEA based on Tymp (Rno)
- Serpine1 (serine (or cysteine) peptidase inhibitor, clade E, member 1): implicated via orthology, IEA based on SERPINE1 (Hsa), Serpine1 (Rno)
- Serpinf1 (serine (or cysteine) peptidase inhibitor, clade F, member 1): implicated via orthology, IEA based on SERPINF1 (Hsa) | marker via orthology, IEA based on SERPINF1 (Hsa), Serpinf1 (Rno)
- Smo (smoothened, frizzled class receptor): implicated via orthology, IEA based on Smo (Rno)
- Tymp (thymidine phosphorylase): marker via orthology, IEA based on Tymp (Rno)
- Vegfa (vascular endothelial growth factor A): marker via orthology, IEA based on Vegfa (Rno) | implicated via orthology, IEA based on VEGFA (Hsa)

Further genes annotated to more specific terms (11):
Tubgcp4, Il6, Chml, Gucy2e, Plk4, Prph2, Col2a1, Chm, Tubgcp6, Oat, Best1

Identifier: DOID:1417
Synonyms: choroidal disease; choroid diseases
Parent terms: is a uveal disease
Child terms with annotated genes: autosomal dominant vitreoretinochoroidopathy (1); choroiditis (23); gyrate atrophy (1); Microcephaly and Chorioretinopathy (3); choroidal sclerosis (2); Choroideremia (2)
